# Muscle Rigidity

Organism: Rattus norvegicus
Source: Rat Genome Database disease ontology annotations
Evidence codes: ISO sequence orthology

Continuous involuntary sustained muscle contraction which is often a manifestation of BASAL GANGLIA DISEASES. When an affected muscle is passively stretched, the degree of resistance remains constant regardless of the rate at which the muscle is stretched. This feature helps to distinguish rigidity from MUSCLE SPASTICITY. (From Adams et al., Principles of Neurology, 6th ed, p73)

Genes annotated directly (11):
- Pde8b (phosphodiesterase 8B): ISO from CTD PMID:20085714
- Gba1 (glucosylceramidase beta 1): ISO from ClinVar PMID:10079102
- Cyp2d4 (cytochrome P450, family 2, subfamily d, polypeptide 4): ISO from CTD PMID:15570195
- Rlim (ring finger protein, LIM domain interacting): ISO from ClinVar PMID:25741868
- Vps35 (VPS35 retromer complex component): ISO from ClinVar PMID:21763482
- Vps13a (vacuolar protein sorting 13 homolog A): ISO from ClinVar PMID:25741868
- Cp (ceruloplasmin): ISO from ClinVar PMID:16629161
- Npy (neuropeptide Y): ISO from CTD PMID:10675796
- Gch1 (GTP cyclohydrolase 1): ISO from CTD PMID:17368676
- Synj1 (synaptojanin 1): ISO from ClinVar PMID:23804563
- Nts (neurotensin): ISO from CTD PMID:8036282

Further genes annotated to more specific terms (11):
- Hsd17b4 (hydroxysteroid (17-beta) dehydrogenase 4)
- Glra1 (glycine receptor, alpha 1)
- Arhgef9 (Cdc42 guanine nucleotide exchange factor 9)
- Ctnnb1 (catenin beta 1)
- Glrb (glycine receptor, beta)
- Gphn (gephyrin)
- Atad1 (ATPase family, AAA domain containing 1)
- Ctsd (cathepsin D)
- Trak1 (trafficking kinesin protein 1)
- Lama2 (laminin subunit alpha 2)
- Slc6a5 (solute carrier family 6 member 5)

Identifier: DOID:9001480
Synonyms: Catatonic Rigidity; Cogwheel Rigidities; Cogwheel Rigidity; Extensor Rigidity; Extrapyramidal Rigidity; Gegenhalten
Parent terms: is a muscular disease; is a Muscle Hypertonia
Child terms with annotated genes: hyperekplexia (11)
